# 143B

Organism: Homo sapiens
Source: Enrichr library DepMap WG CRISPR Screens Broad CellLines 2019
Set type: genes whose CRISPR knockout reduces the fitness of a cancer cell line
Resource: https://depmap.org/

Genes (336):
TIPRL, NDUFA5, POM121C, OXSM, NSRP1, TRAF2, RNASEH2A, COQ7, VPS54, ERCC4, SMAGP, NDUFS1, NDUFC1, SLC25A19, COA3, SH3RF2, IFNLR1, TMEM64, COX18, ZNF506, DDN, KMT2A, MRM2, NDUFAF5, NDUFB3,
AKR7A3, ANKS6, TRIP12, LCE1E, ZNRD2, LTB4R2, FBXO42, MRM3, OPA1, PEX1, ADSS1, LARP1, ZNF679, TMT1A, HIGD2A, NDUFC2, USH1G, EMC2, PRR7, RRAGA, FOXR1, COXFA4, RAB18, COX6A1, DDX28,
ASCC3, PRDX1, COX20, MTO1, JTB, ERV3-1, ATPAF2, VKORC1L1, COQ5, DCAF6, FOXRED1, TFB1M, ATP6V0D1, PAFAH1B2, SURF1, GTF2H2, CENPP, POM121, COX11, ATP5PB, TIMMDC1, BCDIN3D, ACOT4, MINDY1, NDUFA13,
NDUFV2, PYURF, TRMU, DNAJC13, NDUFB5, LST1, ATP5F1A, LARP4, PIGH, LSM10, TULP1, COX6B1, YBEY, FECH, FIS1, ABCG1, NDUFA9, ISCA1, NDUFB7, CCDC144NL, ACSL3, PPP6R3, DLD, PLEKHN1, RTN4IP1,
NDUFAF1, PPME1, NDUFS8, TAF1A, RPS10, CENPL, USP1, MRPL51, CCDC106, CYB5R4, MRPL30, GON4L, CYP4F11, ECT2L, FSAF1, OGFOD1, COX14, OR2A1, TRIT1, NDUFB2, AP1G2, ATP5PD, ATP5MC1, SLBP, NDUFA10,
ACOT12, DNAH5, OR10C1, TIMM17A, ACHE, LIPT1, PCNX1, DHFR2, FPGS, MATR3, FOXL2, UBIAD1, DPH1, GFM2, NARS2, DTX2, RFFL, DARS2, WWTR1, ATP5PF, CARS2, OR8A1, PDE12, PTTG1, SGPP1,
TAF12, CBLN1, SMUG1, NDUFS7, ARID3A, UBE2T, RAD1, OR4N2, SREBF1, CDCA3, HNRNPUL2, FDX1, SNRPA, NDUFS3, GOT2, MDH2, COX16, PRAMEF17, HMBS, REXO2, ECSIT, GPX2, TEFM, RILPL2, KCTD10,
SLC38A2, UROS, MRPS15, MTRFR, LRRC15, CDK12, NISCH, RIF1, IBA57, ATP1B3, NME6, NOA1, TYMS, NDUFAF4, TMEM82, CFAP410, WDR54, ADAM11, MTF1, JHY, MEAF6, RAD50, COQ9, UQCC1, RASD2,
PRSS50, GTPBP10, TRIP13, POLR1G, DPPA3, MRPS33, VCPIP1, EAF1, LIAS, COA5, GATC, NDUFAF6, EPS8L3, SLC4A5, COX19, KIF20A, MRPL48, TEPSIN, ZNF273, HAT1, UPF3A, SCN3B, EIF2AK4, DUSP5, HAX1,
AAAS, TSLIG1, TRIP6, NPIPA5, GCSH, PITRM1, ELMOD3, KLF7, MYCBP, TBP, LIG3, SNAP29, CCP110, HAAO, GOLGA6L6, MRPL24, MRPL37, LINC02875, CPAMD8, MRPL22, TMEM242, ASF1B, EDRF1, NSUN4, LIN37,
FAAP100, KIF18B, MYBPHL, HNRNPCL1, STN1, LIN54, SPG21, POLG, TRAPPC2L, HDAC4, CTC1, ACAD9, YWHAZ, DDX39B, NDUFAF7, UTP6, MTFMT, FANCI, ADCY3, OVCA2, ALX3, MALSU1, NFU1, GATB, GOLGA6D,
H2BC15, SV2A, KMT2D, GSTM4, NDUFA3, NAGLU, ASL, GTPBP8, ADAR, RHEB, MTG1, FBXO47, KCNJ4, ASNS, GPR61, MRPL23, GOLGA6L10, COA6, S100A11, GSTM2, MRPL46, PSAT1, UQCC2, RPUSD3, TXNDC17,
COX4I1, NDUFB9, PTCD1, BAK1, PHKG1, NGRN, AMY2A, TMEM240, MOK, SGCE, WDR48, TRUB2, MRPS2, MTERF4, KRAS, NUBPL, CHP1, CDC50A, CEBPA, VAC14, FANCF, ZFP36L2, NRBF2, MCRS1, CSH2,
MRPS28, RPUSD4, PLA2G4D, KCNA10, FMO1, MT2A, TP53I3, BRD2, MRPL47, SPDYE1, TIAL1
